Organism: Homo sapiens
Source: singleCellBase
Tissue: Esophagus

Markers, PMID 33293583 (3):
- KRT19 (keratin 19)
- IGFBP4 (insulin like growth factor binding protein 4)
- CTSB (cathepsin B)

Cell type: Fibroblasts, Esophagus
Subtypes: Basal cells/fibroblasts
Papers: Immune suppressive landscape in the human esophageal squamous cell carcinoma microenvironment
